GOBP_PLATELET_DERIVED_GROWTH_FACTOR_RECEPTOR_SIGNALING_PATHWAY
Mus musculus, MSigDB 2026.2.Mm, GO biological process

platelet-derived growth factor receptor signaling pathway

Exact source: GO:0048008

Members (70):
- Phf14 (PHD finger protein 14)
- Tiparp (TCDD-inducible poly(ADP-ribose) polymerase)
- Pdgfb (platelet derived growth factor subunit B)
- Ift20 (intraflagellar transport 20)
- Npr2 (natriuretic peptide receptor 2)
- Src (src proto-oncogene, non-receptor tyrosine kinase)
- Pdgfd (platelet-derived growth factor, D polypeptide)
- F7 (coagulation factor VII)
- Ndrg4 (N-myc downstream regulated gene 4)
- Snca (synuclein, alpha)
- Plat (plasminogen activator, tissue)
- Pdgfrl (platelet-derived growth factor receptor-like)
- Adipoq (adiponectin, C1Q and collagen domain containing)
- Pdgfa (platelet derived growth factor, alpha)
- Plekha1 (pleckstrin homology domain containing A1)
- Zfp950 (zinc finger protein 950)
- Nrp1 (neuropilin 1)
- Fer (FER tyrosine kinase)
- Csrnp1 (cysteine-serine-rich nuclear protein 1)
- Cbl (Cbl proto-oncogene)
- Lrig2 (leucine-rich repeats and immunoglobulin-like domains 2)
- Apoe (apolipoprotein E)
- Txnip (thioredoxin interacting protein)
- Abl2 (ABL proto-oncogene 2, non-receptor tyrosine kinase)
- Lrp1 (low density lipoprotein receptor-related protein 1)
- Mir875 (microRNA 875)
- Fshr (follicle stimulating hormone receptor)
- Pdgfc (platelet-derived growth factor, C polypeptide)
- Vegfa (vascular endothelial growth factor A)
- Glrx (glutaredoxin)
- Ptpn11 (protein tyrosine phosphatase, non-receptor type 11)
- Il1r1 (interleukin 1 receptor, type I)
- Ptprj (protein tyrosine phosphatase receptor type J)
- Bcr (BCR activator of RhoGEF and GTPase)
- Abl1 (Abl proto-oncogene 1, non-receptor tyrosine kinase)
- Rapgef1 (Rap guanine nucleotide exchange factor (GEF) 1)
- Hgs (HGF-regulated tyrosine kinase substrate)
- Ptgir (prostaglandin I receptor (IP))
- Myocd (myocardin)
- Pdap1 (PDGFA associated protein 1)
- Apod (apolipoprotein D)
- Ptpn1 (protein tyrosine phosphatase, non-receptor type 1)
- Inppl1 (inositol polyphosphate phosphatase-like 1)
- Il1b (interleukin 1 beta)
- Nr4a3 (nuclear receptor subfamily 4, group A, member 3)
- Schip1 (schwannomin interacting protein 1)
- Zfand5 (zinc finger, AN1-type domain 5)
- Pten (phosphatase and tensin homolog)
- Myo1e (myosin IE)
- Hip1 (huntingtin interacting protein 1)
- Pdgfrb (platelet derived growth factor receptor, beta polypeptide)
- Ptpn2 (protein tyrosine phosphatase, non-receptor type 2)
- Clasp2 (CLIP associating protein 2)
- Smpd3 (sphingomyelin phosphodiesterase 3, neutral)
- Cspg4 (chondroitin sulfate proteoglycan 4)
- Iqgap1 (IQ motif containing GTPase activating protein 1)
- Gab1 (growth factor receptor bound protein 2-associated protein 1)
- Sgpl1 (sphingosine phosphate lyase 1)
- Cblb (Cbl proto-oncogene b)
- Nherf1 (NHERF family PDZ scaffold protein 1)
- Rgs14 (regulator of G-protein signaling 14)
- F3 (coagulation factor III, tissue factor)
- Itgb3 (integrin beta 3)
- Hip1r (huntingtin interacting protein 1 related)
- Lox (lysyl oxidase)
- Ston1 (stonin 1)
- Jak2 (Janus kinase 2)
- Bcar1 (breast cancer anti-estrogen resistance 1)
- Arid5b (AT-rich interaction domain 5B)
- Pdgfra (platelet derived growth factor receptor, alpha polypeptide)
